Organism: Rattus norvegicus
Source: Gene Ontology annotations
Aspect: biological process
Evidence codes: IEA electronic annotation; ISO sequence orthology

Genes annotated directly (2):
- Casp7 (caspase 7): involved in, IEA; ISO
- Fas (Fas cell surface death receptor): acts upstream of or within, ISO

Further genes annotated to more specific terms (30):
Bax Tnfrsf21 Bak1 Bcl2l11 Mir20a Mir18a Crkl Mir106a Gli3 Nfkbiz Colgalt2 Ebf4 Siva1 Mir19a Bcl10 Myc Dnaja3 Faslg Ripk1 Il2ra Kdelr1 Dffa Lmbr1l Rps6 Mir17
Lipa Cyrib Pkn1 Traf3ip2 Akt1

GO term: lymphocyte apoptotic process
Any apoptotic process in a lymphocyte, a leukocyte commonly found in the blood and lymph that has the characteristics of a large nucleus, a neutral staining cytoplasm, and prominent heterochromatin.
Identifier: GO:0070227
Parent terms: is a leukocyte apoptotic process
Child terms with annotated genes: B cell apoptotic process (14); T cell apoptotic process (20)
